# optic disc anomalies with retinal and/or macular dystrophy

Organism: Homo sapiens
Source: Alliance of Genome Resources disease annotations
Evidence codes: IAGP association of genotype and phenotype

A microphthalmia that has material basis in homozygous mutation in the SIX6 gene on chromosome 14q23.

Associated genes (1):
- SIX6 (SIX homeobox 6): implicated, IAGP

Identifier: DOID:0080635
Synonyms: COLOBOMATOUS OPTIC DISC-MACULAR ATROPHY-CHORIORETINOPATHY SYNDROME; ODRMD; SIX6-RELATED CONDITION
Parent terms: is a autosomal recessive disease; is a microphthalmia
